Organism: Homo sapiens
Source: Probes & Drugs

Targets (26):
- PDE8A (phosphodiesterase 8A): inhibitor
- PDE1B (phosphodiesterase 1B): inhibitor
- PDE3A (phosphodiesterase 3A): inhibitor
- PDE11A (phosphodiesterase 11A): inhibitor
- PDE9A (phosphodiesterase 9A): inhibitor
- FGFR3 (fibroblast growth factor receptor 3): inhibitor
- PDE10A (phosphodiesterase 10A): inhibitor
- MAPK1 (mitogen-activated protein kinase 1): biochemical pActivity 5.15
- PDE8B (phosphodiesterase 8B): inhibitor
- PDE2A (phosphodiesterase 2A): inhibitor
- PDE5A (phosphodiesterase 5A): inhibitor
- PDE4D (phosphodiesterase 4D): inhibitor
- PDGFRB (platelet derived growth factor receptor beta): antagonist
- PDE4B (phosphodiesterase 4B): inhibitor
- PDE6C (phosphodiesterase 6C): inhibitor
- PDE1C (phosphodiesterase 1C): inhibitor
- CYP1A2 (cytochrome P450 family 1 subfamily A member 2): biochemical pActivity 5.4
- PDE1A (phosphodiesterase 1A): inhibitor
- PDE6A (phosphodiesterase 6A): inhibitor
- PDE6B (phosphodiesterase 6B): inhibitor
- PDE4A (phosphodiesterase 4A): inhibitor
- PDE4C (phosphodiesterase 4C): inhibitor
- PDE7A (phosphodiesterase 7A): inhibitor
- LMNA (lamin A/C): biochemical pActivity 7.5
- PDE3B (phosphodiesterase 3B): inhibitor
- PDE7B (phosphodiesterase 7B): inhibitor

Compound: TRAPIDIL
